DUX4 (double homeobox 4)
Homo sapiens, ChEA3 tissue library, lung

Content: genes co-expressed with the factor in samples of this tissue

Co-expressed genes (300):
TGM6, NLRP4, GARIN1B, AC060834.2, PRAMEF33, TNRC18P3, AC008694.3, AC026369.1, SPATA31D1, GDF5-AS1, MEIOSIN, PROP1, NF1P7, DUSP8P2, GPR45, OR4G11P, RP4-791K14.2, REXO1L8P, ENPP7, LLNLF-136C3.1, DUSP8P1, SLC25A6P1, RP11-290L1.6, CYP1D1P, OR52E3P,
RP1-142F18.2, GSTA10P, DPPA5, RP11-191L9.5, MED15P6, U40455.1, VN1R87P, ACTR3BP6, AC019178.3, PCDH8P1, RS1, TMEM252, RP5-837O21.2, THAP12P6, RP11-417L14.1, R3HDM2P2, PLEKHG7, GABRA1, SLC22A7, RP11-54D18.2, DUX4L9, RP1-272E8.2, RP11-554D14.1, RLIMP2, RP11-333A23.2,
RP11-1223D19.5, TRIM43CP, RP11-813N20.2, RP13-977E11.1, POU4F2, CCDC179, CLDN25, AC016907.2, GAPDHP52, FOXI2, AC096664.1, SH2D7, RP11-670N15.2, HAO2, OR4C14P, OR6C74, UCP3, AGGF1P4, CCNB2P1, SPDYE7P, ABC7-42418200C9.1, OR2M5, RP11-775A1.2, POU3F3, PURG,
CSHL1, NMNAT1P2, OR9L1P, BSNDP4, CTD-2564P9.3, CH507-236L23.4, MYCLP2, RP11-603B13.1, OR6B2, FAM90A6P, AC007115.3, RP3-468B3.4, VN1R70P, RP11-335L23.2, AC079776.6, RP11-983G14.2, MTND4P34, SPPL2C, AC063976.1, TRAF6P1, SAPCD2P4, OR5L2, IGHEP1, EXTL2P1, RP11-107P7.2,
AC012075.1, RP13-359K18.1, AC006022.4, RPL23AP35, OR2M4, RP11-282M16.1, TARS2P1, RP3-492P14.2, OR4C9P, C7orf33, OR11H6, CTC-235G5.2, OR4A46P, EEF1DP8, SETP15, PRSS58, RP11-366N18.2, RP11-127H13.1, AC073135.2, RP11-60C6.3, LHFPL3, RP4-614C10.3, OR52E6, OR8A3P, TRDN,
RAB42P1, RP11-983G14.5, SPMIP7, RP11-810K23.10, TUBBP11, RP11-159K7.1, NAA11, RP11-589F4.2, AC062016.3, RP4-555N2.4, RP11-659P15.2, NENFP3, USP17L18, CRYAA, ZNF285CP, MRGPRX4, FAM166AP1, OR7E37P, RP11-521C20.1, KCNS2, RP11-296C13.1, ST13P14, TGM7, ACTRT1, POM121L8P,
RP11-463J7.1, NOXRED1, ANHX, CLDN17, RP11-123G9.1, MTND2P11, RP11-81M19.1, OR4A43P, FGF3, AP001425.14, OR4A18P, KRTAP4-6, RP11-61D1.3, RP11-382F24.1, RPSAP32, PGAM3P, PHB1P17, OR5B17, FAF2P1, SCGB1D1, RP11-278L15.3, PRM1, OR4A50P, MTCYBP15, TACC1P1,
RP11-267M23.6, ICE2P2, RP11-449H3.1, KRTAP12-2, ANKRD26P2, RP11-323K10.1, CCDC166, RP11-68L18.2, MMP26, CEACAM18, MTCYBP29, WDR87, RP11-216F5.1, OR11K2P, RP11-278L15.4, RP11-59E19.3, ANKRD20A9P, AF003529.2, SENP2, TUBA3GP, RAC1P8, RP1-37N7.6, RP11-158N24.1, RP11-314A15.2, OR52M2P,
SLITRK2, RP11-769N21.2, Z84721.4, OR11H4, AC026271.5, CYP11B2, LL0XNC01-221F2.2, VN1R96P, OR5AQ1P, AC092170.1, EIF4EBP2P3, GPRASP3P1, RP11-651J20.1, OR9A1P, SKOR2, MTND5P23, OR10A2, RP11-368M16.10, MYO16, AC018634.9, SSU72L2, ZNF971P, RP11-172C16.5, SUCLG2P4, MTCO1P8,
ASIC4, CDK2AP2P3, PPP1R26P4, OR1G1, OR4V1P, FAM47C, RP11-56P9.11, MTCO1P24, AC103564.6, RP5-996D20.3, PTCD2P2, RP11-232D9.2, UGT2B26P, AC010153.3, IFNNP, IFNWP18, GRM3, RP3-347M6.2, DUX4L20, DUX4L22, DUX4L23, DUX4L24, FAM47B, FNDC3CP, UBTFL5,
PRODH2, MGAT2P2, RP11-536C10.20, BTN1A1, OR10AG1, CTC-344H19.6, MTND1P31, BRD7P5, SEPHS1P6, TUBAL3, MDGA2, CENPUP1, RP11-1360M22.2, LARP7P4, CICP18, MTND4P20, RP11-529P9.1, GVINP2, OR51A6P, RP11-638L3.2, YRDCP3, RP11-646J21.7, CTC-209L16.1, NEK4P3, RESP18,
AC111200.7, RP11-485C11.1, RP11-321E2.8, OR5M9, RP11-119H12.3, OR7E121P, RBBP8P1, FTH1P27, UGT2B25P, RP11-438N5.4, ASNSP6, RP11-614F17.1, OR9G1, RP11-641C17.4, INGX, AC004837.3, GHC-602D8.2, CTD-2343P13.1, AC092646.1, OR5M8, AC000362.1, CTD-2336H13.1, ADAMTS18, RP11-810K23.6, PHB1P9
